Organism: Gallus gallus
Source: Gene Ontology annotations
Aspect: biological process
Evidence codes: IBA biological aspect of ancestor

Genes annotated directly (1):
- PPP2R3A (protein phosphatase 2 regulatory subunit B''alpha): involved in, IBA

GO term: regulation of cell migration involved in somitogenic axis elongation
Any process that modulates the frequency, rate, or extent of the controlled self-propelled movement of a cell that contributes to somitogenic axis elongation.
Identifier: GO:0090249
Parent terms: is a regulation of cell migration
Regulates: regulates cell migration involved in somitogenic axis elongation
